ZNF101 (zinc finger protein 101)
Homo sapiens, ChEA3 tissue library, muscle

Content: genes co-expressed with the factor in samples of this tissue

Co-expressed genes (300):
SLC35E3, CA5A, ZBTB8B, TSPAN10, FAM221A, LRRC57, SPN, TSLIG3C, ZNF26, NPFFR1, NANOG, FAM227A, PPP5D1P, HINFP, C2orf81, SLC27A5, KIR3DX1, IKZF3, SH2D3A, ZNF347, RP11-111M22.2, SSTR2, ZNF713, ZNF506, RP11-307A17.2,
LRRC74B, DISP2, SACK1F, ZNF665, ZNF200, PLPP2, ZNF793, NIBAN3, KIF6, CYP4F8, BCAS4, OR7D2, SLFN12L, RILPL2, CHST12, ZNF562, HCAR1, HELB, SFXN2, RP5-1000K24.2, PEX26, CRYBB2P1, RASEF, TCF23, HYKK,
LINC02898, ZNF891, RP11-47I22.4, CYP3A5, MTO1, CCDC30, NOPCHAP1, NCMAP, C15orf40, CTCFL, ALG11, WDR31, MRPS17P1, LYPD5, CATSPERG, ZNF490, MARVELD3, NWD1, ATP9B, ADGRF1, DNAAF1, CFAP221, SLC26A8, RPAP2, RAD51D,
CDKL5, MCF2L2, ZNF430, CAPS, ACBD7, SCLY, OLA1P3, SFT2D2, ZNF674, TMEM236, ZNF527, SPIRE2, PDE12, ZNF382, GPALPP1, FAM228B, MPLKIP, ZNF675, ZKSCAN3, GFOD2, WHAMMP3, USP8, RNFT2, RP11-10O17.1, IDO2,
TMEM192, UGT1A1, TCAF2, KLRD1, FSIP2, C12orf76, SAG, CYP1A2, GSTO2, RP11-169L17.3, MYO15A, AC073065.3, FRK, MTCO1P25, ZNF426, SLC14A2, ZNF493, GFI1B, PDE6A, RP11-124L9.2, EFCAB3, CCDC125, GALR1, SPIB, ITK,
RP1-76C18.1, LY9, ZC3H12D, MTRFR, C12orf60, HLA-DQA1, PLEKHD1, CLN5, MORN3, TEX9, RP11-455G16.1, KIAA1328, YWHAQP5, AC008072.1, C4BPB, HTRA4, SULT1B1, ODF2L, GYG2P1, ZNF429, WDPCP, FAM241A, SLC37A2, SPATA6L, KYNU,
EYS, SCIN, SCART1, RPS6KA5, KIAA2012, FOXL2NB, LCLAT1, ASB3, RP11-74M13.4, SLC5A5, ADAMTSL3, CYB5R5, HSD17B2, EFCAB11, ATXN3, CA5B, CEP43, ZNF788P, MOBP, NME7, PARP15, ZNF765, INTU, RBM28, TPH2,
SLC19A4P, AL023806.1, CCL22, ZNF519, GLB1L3, RDH16, TMEM212, NANOGP1, ORC4, ZBTB8A, SPP2, BORCS8, PAAF1, INO80C, SHC4, KPNA5, FRRS1L, RP11-44F14.1, ZNF445, ZNF471, CCDC122, PCDHA4, ZNF225, ZNF716, CFAP69,
SIGLEC8, RP11-286N22.8, ZNF470, UNC80, ZNF557, SHPRH, RP11-153I24.5, IARS2P1, RP11-536C10.3, RP11-586D19.1, IL12RB1, ERVW-1, ZNF670-ZNF695, C4orf36, RP11-809N15.3, XRCC2, SLC6A20, SEC14L6, CLN3, ZNF37A, PDZD7, ZSCAN30, CCR4, ZNF70, ZNF8,
ALPK1, CHST6, CYB5R4, HTN3, WTIP, POU5F2, ZNF431, ZDHHC15, ADH4, GOLGA8R, MIPOL1, SPEF2, METTL8, ASTN2, EPPIN, ABHD12B, HERC2P8, C2orf92, DZANK1, IYD, MMS22L, POU2AF1, ANXA13, WNT9B, HERC2P5,
KCTD19, RP11-386I23.1, CFAP97D1, ARHGAP15, ZNF829, SIGLEC10, AC156455.2, DLEU1, DRAXIN, CFAP54, STK3, CD226, AC007040.11, CATSPER2, FTO, CREG2, BCL2L14, SLC13A5, PGBD2, ZNF37BP, MAB21L3, RP11-153M7.3, EFHC1, KLHL6, ZNF440,
CA6, CCDC144A, CMSS1, METTL21A, NLRP12, ZNF19, LAIR1, BLOC1S6, STK33, ZC3H11D, SLC22A25, FAM47E, HTN1, ZNF766, OLA1P2, ANKLE1, GOLGA6L22, HLA-L, OPHN1, ANKRD36BP2, ZFP14, MYT1L, GLIPR1L2, GNRHR2, TOGARAM2
